Organism: Homo sapiens
Source: miEAA, miRTarBase mature

microRNAs (16):
hsa-miR-183-5p, hsa-miR-18a-5p, hsa-let-7a-5p, hsa-miR-18b-5p, hsa-miR-17-5p, hsa-let-7f-5p, hsa-miR-92a-3p, hsa-miR-484, hsa-miR-29b-2-5p, hsa-miR-31-5p, hsa-miR-10a-5p, hsa-miR-93-3p, hsa-miR-106b-5p, hsa-miR-218-5p, hsa-miR-10b-5p, hsa-miR-1914-3p

microRNA set: ZC3H18
